GO term: intracellular chloride ion homeostasis
Species: Canis lupus familiaris
Database: Gene Ontology annotations
Description: A homeostatic process involved in the maintenance of a steady state level of chloride ions within a cell.
Identifier: GO:0030644
Synonyms: cellular chloride ion homeostasis
Parent terms: is a intracellular monoatomic anion homeostasis; is a chloride ion homeostasis
Aspect: biological process
Evidence codes: IEA electronic annotation; ISS sequence or structural similarity

Genes annotated directly (1):
- LOC100855552 (creatine kinase B-type): involved in, ISS

Genes annotated directly: involved in, IEA (5):
KCNE3 KCNQ1 SLC12A5 STK39 WNK4
